# EmbryonicStemCell_Thomas08_1088genes

Organism: Homo sapiens
Source: GeneSigDB
Tissue: Embryonic Stem Cell
Study organism: Human
Platform: SAGE
Source paper: PMID 18689800, TableS71

Supplementary Table 7. hNCC and hES commonly expressed genes involved in cell proliferation; hNCC tpm with hNCC count in tags per million (SAGE library total count=50500); HES3  tpm with hES3 count in tags per million (SAGE library total count=205353); HES4 tpm with hES4 count in tags per million (SAGE library total count=209232)

Genes (1026):
AATF ABL1 ABL2 ACACA ACIN1 ACP1 ACTB ACTG1 ACTN1 ACTN4 ACVR1B ADAM10 ADAM15 ADAMTS1 ADAR ADM ADRA2A AFF1 AGO2 AHCY AJUBA AK2 AKAP12 AKAP13 AKT1
AKT2 AKT3 ALDH1A1 AMACR ANAPC5 ANP32A ANXA1 ANXA11 ANXA2 ANXA7 APBB1 APBB2 APC APOE APP ARAF ARF1 ARHGAP5 ARHGEF1 ARHGEF2 ARID3A ARL1 ARL3 ARRB2 ATF2
ATF3 ATF4 ATF5 ATM ATP5F1B ATP5IF1 ATP5MC1 ATP5MC2 ATP5PB ATP6AP1 AXL B4GALT2 B4GALT7 BAMBI BAP1 BARD1 BAX BCAR1 BCAR3 BCAT1 BCL10 BCL2L1 BCL2L11 BCR BID
BIN1 BIRC5 BIRC6 BLM BMP7 BMPR1A BMPR2 BRD4 BRF2 BSG BTG1 BTG2 BTG3 BTRC BUB1B BUB3 C1QBP CABLES1 CACNA2D2 CALM1 CALM3 CALR CAMKK2 CAPN1 CAPNS1
CAPZA1 CASC3 CASP2 CASP3 CAST CAV1 CBFB CBLB CBX1 CCDC6 CCN1 CCN2 CCNA2 CCNB1 CCND1 CCND2 CCNF CCNG1 CCNI CCNL2 CCT2 CCT3 CCT5 CCT7 CD44
CD46 CD47 CD63 CD81 CD99 CDC16 CDC25B CDC27 CDC37 CDC42 CDC42BPB CDCA4 CDCA7 CDH2 CDH4 CDK10 CDK2 CDK2AP1 CDK3 CDK4 CDK5 CDK6 CDK7 CDK9 CDKN1A
CDKN1B CDKN1C CDKN3 CDT1 CEBPB CENPF CEP43 CERS1 CFDP1 CFL1 CHEK1 CHERP CHKA CIRBP CITED2 CKLF CKS1B CKS2 CLCN7 CLK1 CLN3 CLTC CLU CNN1 CNOT7
CNOT8 CNP CNTFR COL18A1 COL1A1 COL2A1 COL4A1 COL4A2 COL6A1 COL6A2 COL6A3 COPE COPS5 CORT COX17 CPSF4 CRABP2 CREB1 CREBBP CREM CRIP2 CRK CSE1L CSF1R CSNK1D
CSNK1E CSNK2A1 CSNK2A2 CSNK2B CST3 CTBP1 CTBP2 CTDSPL CTNNA1 CTNNB1 CTNNBIP1 CTSB CTSC CTSD CTSV CUL1 CUL3 CUL4A CUL5 CUL7 CXCL12 CYP20A1 DAP DAP3 DAXX
DBN1 DCBLD2 DCHS1 DCTN2 DDB1 DDR1 DDX11 DDX21 DDX3X DDX5 DDX56 DERL2 DGKZ DHCR7 DHFR DHPS DIABLO DICER1 DIRAS1 DKC1 DKK3 DLG1 DLG5 DLL1 DMTF1
DNAJA1 DNAJA2 DNAJA3 DNAJB1 DNAJB2 DNAJB6 DNM2 DOK1 DPH1 DSP DTYMK DUSP1 DUSP22 DUSP6 DVL1 DYNC1H1 DYRK1B E2F1 E2F3 E2F4 E2F7 EBNA1BP2 EDF1 EDNRB EEF1D
EEF1E1 EEF2K EFEMP2 EFNB1 EFNB3 EGLN3 EGR1 EI24 EIF1AY EIF2AK1 EIF4A1 EIF4B EIF4E EIF4EBP1 EIF4G2 EIF5A ELAVL1 ELK1 ELL ELOA EMP3 ENO1 EP300 EPB41L3 EPHA2
EPHB2 EPHB3 EPHB4 EPS15 ERBB2 ERBB3 ERCC3 ERF ESPL1 ESRRA ETFB ETS1 ETS2 ETV6 EWSR1 EXTL3 EZH2 F11R F2R FADD FADS1 FADS2 FANCA FANCL FASN
FASTKD4 FBLN1 FBN2 FBXW11 FDXR FGFR1 FGFR2 FGFR3 FGFRL1 FHIT FKBP1A FKBP1B FKBP4 FLOT1 FN1 FOS FOXA2 FOXM1 FRS2 FSCN1 FTH1 FTL FURIN FXN FYN
FZD3 G6PD GABARAP GADD45GIP1 GAK GAP43 GAS1 GAS6 GBF1 GCNT1 GDF11 GDF15 GFM1 GFRA1 GGA1 GGA2 GIPC1 GJA1 GLI2 GLI3 GLMN GMEB1 GNA11 GNA12 GNAI2
GNAQ GNG2 GNG4 GNL3 GPC1 GPC3 GPC4 GPI GPX1 GPX3 GPX4 GRB10 GRB2 GRK2 GRN GSK3B GSN GSTM1 GSTP1 GTF2B GTPBP1 HADHA HADHB HDAC1 HDAC10
HDAC2 HDAC3 HDAC5 HDAC6 HDGF HES1 HGS HIF1A HIP1 HIPK1 HIPK2 HK1 HLA-DRB1 HMGA1 HMGA2 HMGB1 HMGCR HMGN1 HMMR HMOX1 HRAS HSD11B2 HSF1 HSH2D HSP90B1
HSPA1A HSPA5 HSPB8 HSPD1 HSPG2 ICAM3 ICMT ID1 ID2 ID3 ID4 IFIT3 IFITM3 IFNAR1 IGBP1 IGF1R IGF2 IGF2R IGFBP2 IGFBP3 IGFBP4 IGFBP5 IGFBP7 IK IKBKB
IL13RA1 IL27RA IL2RA IL6ST ILF2 ILF3 ILK IMPDH1 IMPDH2 ING1 ING5 INPP4A INSIG1 INSR IRS1 IRS2 ITCH ITGA3 ITGA5 ITGA6 ITGAV ITGB1 ITGB5 IVNS1ABP JARID2
JUN JUNB JUND JUP KAT6B KHDRBS1 KIF11 KIF13A KIF2C KLC2 KLF5 KLF6 KMT2A KRT8 LAMA1 LAMA2 LAMA5 LAMB1 LAMC1 LAPTM4B LATS1 LDHA LEP LEPR LGALS1
LGALS3 LGR4 LIFR LIG1 LIMK1 LITAF LMNA LOX LPIN1 LRIG1 LRP1 LRP2 LRPAP1 LTBP1 LTBP3 LUM LY6E LYN LZTS1 LZTS2 MAD1L1 MAD2L1 MAFF MAGED1 MAGED2
MAGED4 MAP2K1 MAP2K2 MAP2K4 MAP2K5 MAP2K7 MAP3K1 MAP3K11 MAP3K2 MAPK1 MAPK12 MAPK14 MAPK3 MAPK6 MAPK7 MAPK8 MAPKAPK2 MAPRE1 MAPRE2 MAX MAZ MBD1 MBD2 MBD3 MCAM
MCL1 MCM2 MCM3 MCM5 MCM7 MCTS1 MDK MDM2 MDM4 MECP2 MED28 MEN1 MEST METAP2 METTL3 MFN2 MGAT4B MICA MIF MKI67 MMP14 MMP15 MMP2 MMP24 MNAT1
MNT MOG MORF4L1 MSI1 MSI2 MST1R MSX1 MSX2 MT2A MTA1 MTAP MTCH1 MTHFD1 MVP MXD4 MXI1 MYBBP1A MYBL2 MYCL MYCN MYD88 MYH10 MYL9 NAB2 NAP1L1
NASP NBN NCAM1 NCK2 NCOA1 NCOA2 NCOA3 NCOA4 NCOA6 NDE1 NDN NDUFV1 NELFE NEU1 NF2 NFAT5 NFKB2 NFKBIA NFKBIB NKIRAS2 NME1 NME2 NOL8 NOTCH1 NOTCH2
NPDC1 NPM1 NR1H2 NR6A1 NRAS NRDC NRG1 NRG4 NRIP1 NSMCE3 NUDC NUP62 NUP98 OAZ1 ODC1 OGFR OPTN PA2G4 PAFAH1B1 PAK4 PALM PAPPA PARK7 PARP1 PAWR
PAX3 PAX6 PBX1 PCBP4 PCGF2 PCNA PCYT1A PDAP1 PDGFA PDGFC PDIA3 PDLIM2 PDPK1 PEA15 PEBP1 PEG10 PEMT PER1 PFDN5 PFN1 PFN2 PGK1 PHB1 PHC1 PHLDA2
PIDD1 PIK3CB PIK3CD PIK3R2 PIN1 PITPNA PITX2 PKM PKN1 PLA2G6 PLAUR PLCD1 PLK1 PLK2 PLP1 PLSCR1 PMAIP1 PML PNN PNPT1 POLD4 POLL POLR2J POMC POR
PPARD PPAT PPIA PPM1D PPM1G PPP1CA PPP1CC PPP1R12C PPP1R15A PPP1R8 PPP2CA PPP2R1A PPP2R5C PPP3CA PPP5C PPT1 PRCC PRDM4 PRDX1 PRDX3 PRDX4 PREB PRKAR1A PRKAR2B PRKCA
PRKCI PRKCSH PRKRA PRMT5 PRNP PRPF19 PRPF8 PRRX2 PRUNE1 PSAP PSEN1 PSMB2 PSMC1 PSMC3 PSMC4 PSMC5 PSMD2 PSME2 PSMF1 PTEN PTK2 PTMA PTN PTP4A3 PTPN1
PTPN11 PTPN14 PTPN2 PTPRA PTPRF PTPRG PTPRS PTTG1 PVR RAB1A RABGEF1 RAC1 RACK1 RAF1 RALA RALBP1 RALGDS RAP1B RAPGEF1 RAPGEF2 RARA RARG RASA1 RASSF4 RB1CC1
RBBP4 RBBP7 RBBP9 RBM3 RBM5 RBM6 RBP1 RCE1 RELA RFC1 RGL2 RGS2 RGS4 RHOA RHOB RHOC RING1 RIPK2 RPL23A RPS19 RPS27 RPS3A RPS4X RPSA RRM1
RRM2 RUVBL1 RUVBL2 RXRA RXRB RYK S100A11 SAE1 SALL2 SART1 SART3 SBF1 SCAMP2 SCAMP3 SCAMP4 SDC2 SEC61A1 SEM1 SEMA3F SEMA6A SENP1 SERPINE1 SERPINF1 SERPINH1 SERTAD1
SESN1 SET SF1 SF3A2 SF3A3 SF3B2 SF3B3 SFN SFRP1 SFRP2 SH3BP2 SHB SHC1 SIN3A SIRT1 SKI SKIL SLC12A4 SLC1A3 SLC29A1 SLC29A2 SLC3A2 SLC7A5 SMAD1 SMAD2
SMAD3 SMAD4 SMAD5 SMARCA4 SMARCA5 SMARCE1 SMO SMOX SMYD3 SOCS3 SOD1 SOX9 SP1 SPARC SPHK2 SPINT2 SPRED1 SPRY4 SPTBN1 SRA1 SREBF1 SRF SS18 SSR1 STAMBP
STARD10 STARD13 STAT1 STAT3 STAT5B STAT6 STAU1 STK11 STK17B STMN1 STRAP STUB1 SUFU SUMO1 SUMO2 SUMO3 SURF1 SURF4 SURF6 SUV39H1 SUZ12 SYMPK TACC1 TAF7 TAX1BP3
TBC1D8 TBPL1 TCF12 TCF19 TCF3 TCF4 TCF7 TCOF1 TCP1 TEAD4 TERF1 TFDP1 TFG TFRC TGFB1 TGFBR1 TGFBR3 THBS1 THBS2 THOC1 THY1 TIAL1 TIAM1 TIMELESS TIMP1
TIMP2 TIMP3 TJP1 TMSB10 TMSB4X TNC TNFAIP8 TNFRSF12A TNFRSF19 TNFRSF1A TNFRSF21 TNFRSF6B TNFSF10 TNK2 TNKS TOB1 TOP1 TOPORS TP53 TP53BP1 TP53I11 TP53INP1 TPM1 TPM2 TPM3
TPT1 TPX2 TRAF2 TRAF4 TRAP1 TRIB1 TRIM25 TRIM28 TRIM35 TRIT1 TRO TRRAP TSC2 TSC22D1 TSG101 TSN TSPAN3 TSPAN31 TTK TUSC2 TXN TXNIP TXNL1 TXNRD1 TYMS
TYRO3 UBC UBE2B UBE2C UBE2E3 UBE2V2 UBTF UCHL1 UCP2 UGCG UNC119 UPP1 USP21 USP3 USP7 USP9X VDAC1 VDR VEGFB VEGFC VHL VIM VPS28 VRK3 VTI1B
WARS1 WASF2 WEE1 WNT5A XBP1 XPC XRCC1 XRCC2 XRCC3 XRCC6 XRN2 YAP1 YBX1 YBX3 YME1L1 YPEL3 YTHDF2 YY1 ZDHHC17 ZFP36L1 ZFP36L2 ZMYND11 ZNF148 ZNF639 ZPR1
ZYX
